microRNA set: CUGGGCA
Species: Homo sapiens
Database: miEAA, miRBase Seed family mature

microRNAs (5):
- hsa-miR-1285-3p
- hsa-miR-3187-5p
- hsa-miR-5189-5p
- hsa-miR-612
- hsa-miR-6860
